Set: PMC8319996-Table 1.XLSX-Genes Up In Adult human-Gene
Species: Homo sapiens
Database: Enrichr library Rummagene signatures
Study: PMC8319996
Set type: gene sets mined from supplementary tables of open-access papers
Resource: https://rummagene.com/

Labelled up (175):
IRX3, S100A10, DPCD, DNAI4, BBOF1, CFAP299, ODAD1, SPAG6, ODAD4, BBOX1, CFAP43, CFAP157, RSPH9, BMPR1B, CRIP1, SPAG8, PIERCE2, CCDC74A, KCNJ16, CCDC39, PPIL6, NEBL, TEKT1, DDAH1, AKR1C3,
EPHX2, MNS1, AK7, SPAG1, AKAP14, CD24, FHL1, TMEM232, FANK1, CCDC170, TSNAXIP1, SPATA18, FBXO2, DNAJC25, SPATA17, DYNLRB2, DNAJC25-GNG10, PIERCE1, MLF1, EFEMP1, AQP4, ENTPD2, CDHR4, ROPN1L, DNAH12,
FAM81B, CCDC74B, AMBP, FRMPD2, HSPB8, CFAP300, TUBB2B, CCDC78, ID4, EFHC1, DNAAF3, PNMA2, FOLR1, CFAP77, CETN2, KITLG, ANXA1, NUP62CL, PPP1R42, WDR38, CIBAR2, DRC12, PPP1R1B, MGST1, PGAM2,
ARMC3, CDS1, DAW1, ECM2, TSPAN6, STOML3, CAPSL, AKR1C1, GPR162, ZMYND10, MYLK3, OSCP1, PPM1J, GJA1, NR2F1, DNAAF6, MORN5, PIH1D2, FBLN1, AKR1C4, HOATZ, DNAAF4, WDR86, SLC47A2, NME5,
DNAAF1, PALMD, EFCAB10, EMX2, ANXA2, VIM, SLC39A12, ANKRD66, AKR1C2, DRC3, FBXO15, RSPH1, NNAT, IL13RA2, DNALI1, RARRES2, FRMPD2B, MAPK15, CFAP126, DNAH9, TUSC3, TRIL, CTXN1, EFHC2, EXPH5,
CFAP52, DIAPH3, CFAP73, CD36, TMEM47, SYBU, AK1, CFAP53, SLC47A1, ZBBX, DYNLT5, DRC9, MAOB, GABRG1, CFAP276, TSTD1, CCNA1, CFAP90, CCDC146, DMKN, GMPR, FAM216B, CSRP2, MT2A, CALY,
BAIAP3, MT1X, SGMS2, SLC14A1, ANXA2P2, DRC1, FOXJ1, DYNLT2B, LRRIQ1, CP, ENKUR, KLHDC9, B9D1, ECRG4, SPEF1, FABP7, SPA17, NTS, DYDC2, CLXN, MORN2, DRC2, CCDC33, TEX26, DRC11
